Muir-Torre syndrome
Mus musculus, Rat Genome Database disease ontology annotations

A Lynch syndrome that is characterized by a propensity to develop cancers of the gastrointestinal tract, genitourinary tract, and skin that has material basis in mutations in DNA mismatch repair genes.

Identifier: DOID:0050465
Synonyms: CUTANEOUS SEBACEOUS NEOPLASMS AND KERATOACANTHOMAS, MULTIPLE, WITH GASTROINTESTINAL AND OTHER CARCINOMAS; MRTES; Muir-Torré syndrome
Parent terms: is a hereditary nonpolyposis colorectal cancer type 2; is a sebaceous gland neoplasm; is a Genetic Skin Diseases
Evidence codes: IAGP association of genotype and phenotype; ISO sequence orthology

Genes annotated directly (3):
- Fhit (fragile histidine triad gene): IAGP from MouseDO
- Mlh1 (mutL homolog 1): ISO from CTD; ISO from OMIM; ISO from ClinVar PMID:08808596
- Msh2 (mutS homolog 2): ISO from CTD; ISO from OMIM; ISO from ClinVar PMID:10471663
